GO term: mitochondrial ribosome assembly
Species: Homo sapiens
Database: Gene Ontology annotations
Description: The aggregation, arrangement and bonding together of the mitochondrial ribosome and of its subunits.
Identifier: GO:0061668
Parent terms: is a ribosome assembly
Child terms with annotated genes: mitochondrial small ribosomal subunit assembly (8); mitochondrial large ribosomal subunit assembly (18)
Aspect: biological process
Evidence codes: IBA biological aspect of ancestor; IEA electronic annotation; IMP mutant phenotype; ISS sequence or structural similarity

Genes annotated directly (7):
- NGRN (neugrin, neurite outgrowth associated): involved in, IMP PMID:27667664; IBA
- MTERF3 (mitochondrial transcription termination factor 3): involved in, IBA
- NOA1 (nitric oxide associated 1): involved in, ISS; IEA
- MPV17L2 (MPV17 mitochondrial inner membrane protein like 2): involved in, IMP PMID:24948607
- RCC1L (RCC1 like): involved in, IBA
- MRPS2 (mitochondrial ribosomal protein S2): involved in, IMP PMID:29576219
- MTERF4 (mitochondrial transcription termination factor 4): involved in, IBA; IEA

Further genes annotated to more specific terms (22):
- MTG2 (mitochondrial ribosome associated GTPase 2)
- METTL17 (methyltransferase like 17)
- NSUN2 (NOP2/Sun RNA methyltransferase 2)
- MRM3 (mitochondrial rRNA methyltransferase 3)
- GTPBP10 (GTP binding protein 10)
- GTPBP8 (GTP binding protein 8)
- GTPBP6 (GTP binding protein 6)
- RBFA (ribosome binding factor A)
- FASTKD2 (FASTK mitochondrial RNA regulator 2)
- NSUN4 (NOP2/Sun RNA methyltransferase 4)
- DDX28 (DEAD-box helicase 28)
- TUFM (Tu translation elongation factor, mitochondrial)
- MIEF1 (mitochondrial elongation factor 1)
- MCAT (malonyl-CoA-acyl carrier protein transacylase)
- DHX30 (DExH-box helicase 30)
- METTL15 (methyltransferase 15, mitochondrial 12S rRNA N4-cytidine)
- MTG1 (mitochondrial ribosome associated GTPase 1)
- TFB1M (transcription factor B1, mitochondrial)
- NDUFAB1 (NADH:ubiquinone oxidoreductase subunit AB1)
- MRM2 (mitochondrial rRNA methyltransferase 2)
- ERAL1 (Era like 12S mitochondrial rRNA chaperone 1)
- MALSU1 (mitochondrial assembly of ribosomal large subunit 1)
